# fasciculation of sensory neuron axon

Organism: Bos taurus
Source: Gene Ontology annotations
Aspect: biological process
Evidence codes: IEA electronic annotation

The collection of sensory neuron axons into a bundle of rods, known as a fascicle.

Genes annotated directly (2):
- EPHA4 (EPH receptor A4): involved in, IEA
- MEGF8 (multiple EGF like domains 8): involved in, IEA

Identifier: GO:0097155
Parent terms: is a axonal fasciculation
